# cranial ganglion development (GO:0061550)

Organism: Danio rerio
Source: FishEnrichr library GO Biological Process GeneRIF Predicted zscore
Set type: genes predicted for the term from their co-expression with genes already linked to it

Genes (91):
actl6a, ajuba, akap12b, alcamb, apela, arf1, aspm, atoh1a, atp2b1a, cad, carm1, ccnd1, cdc25b, cdt1, chd8, ctcf, ctnna1, ddx27, ddx39ab, dld, dvl2, efnb2b, elavl1a, ephb4b, esco2,
etv4, fbl, fgf10b, fgfr1a, fscn2b, fzd7a, gfi1aa, gpc4, gsc, gspt1l, has2, hcfc1a, hdac1, hes3, id1, igf2bp1, kif11, lamb1a, lft1, lmo7b, ncapd2, ncaph, nog1, nolc1, nucleolin,
nusap1, otol1a, pcna, pcsk5a, pip5k1aa, pou5f3, prpf8, rac1a, racgap1, rad21a, rarab, rbm24a, ror2, s100s, sae1, sall4, sfrp1a, slc16a1b, slc17a8, slc43a1a, smarca4a, smarcc1a, smo, snai1a, snu13b,
sox11b, sox19a, sox21a, ssrp1a, stm, tbx16, tdgf1, tnpo2a, ttk, uhrf1, utp25, vangl2, wee1, wnt5b, yap1, ybx1
